# non-syndromic X-linked intellectual disability(DOID:0050776)

Organism: Caenorhabditis elegans
Source: WormEnrichr library Human Diseases from WormBase 2018
Set type: genes linked to a human disease

Genes (10):
- alr-1 (Homeobox ARX homolog alr-1)
- bris-1 (SEC7 domain-containing protein)
- dhhc-4 (DHHC-types zinc finger protein;Palmitoyltransferase;Zinc finger DHHC domain-containing protein 4)
- dlg-1 (Disks large homolog 1)
- gdi-1 (Rab GDP dissociation inhibitor)
- klp-19 (Kinesin-like protein klp-19)
- pix-1 (SH3 domain-containing protein)
- R74.7 (Putative tRNA (cytidine(32)/guanosine(34)-2'-O)-methyltransferase)
- rskn-1 (Putative ribosomal protein S6 kinase alpha-1;Ribosomal protein S6 kinase)
- znf-236 (C2H2-type domain-containing protein)
